Organism: Rattus norvegicus
Source: Gene Ontology annotations
Aspect: biological process
Evidence codes: ISO sequence orthology

Genes annotated directly (2):
- Tgfbr2 (transforming growth factor, beta receptor 2): acts upstream of or within, ISO
- Tulp3 (TUB like protein 3): acts upstream of or within, ISO

GO term: bronchus morphogenesis
The process in which the bronchus is generated and organized. The bronchus is the portion of the airway that connects to the lungs.
Identifier: GO:0060434
Parent terms: is a animal organ morphogenesis; is a tube morphogenesis; part of bronchus development
